inositol hexakisphosphate 5-kinase activity
Xenopus laevis, Gene Ontology annotations

Catalysis of the reaction: 1D-myo-inositol hexakisphosphate + ATP = 5-diphospho-1D-myo-inositol 1,2,3,4,6-pentakisphosphate + ADP.

Identifier: GO:0000832
Synonyms: ATP:1D-myo-inositol-hexakisphosphate 5-phosphotransferase activity
Parent terms: is a inositol hexakisphosphate kinase activity
Aspect: molecular function
Evidence codes: ISS sequence or structural similarity

Genes annotated directly (1):
- ppip5k2.L (diphosphoinositol pentakisphosphate kinase 2 L homeolog): enables, ISS
